Organism: Homo sapiens
Source: ChIP-Atlas target genes
Method: ChIP-seq peaks within 1 kb of the transcription start site, averaged over public experiments; at most 1,000 genes are listed

Genes ranked by mean peak score (1000):
GREB1, TPD52L1, RNF223, SLC25A24, SULT1A4, SULT1A3, FKBP4, CST6, SLC16A3, ANXA9, FBP1, SMIM5, MYZAP, GCOM1, PDZK1, ZNF346, AKAP1, FMN1, SLC25A36, ANKRD2, SLC1A5, MOB2, AMZ1, UNKL, AFF1,
EBAG9, SH2B1, KIF21A, MICOS10-NBL1, MICOS10, ITGB2, CCDC88C, PRSS22, C1QTNF6, VPS26C, MANEAL, BCAS1, DMRT2, CCN5, OVOL2, ZMYND8, LAMC1, PRSS27, USP31, RNF224, TTC39A, NT5DC3, DMPK, BATF, CHPT1,
PPP6R3, TPD52L2, RPS6KL1, DNPEP, RAB40C, ZBTB37, TMEM229B, PLEKHH1, FUT4, SCARB1, TFF1, SEPTIN9, GRHL2, CAP2, ALDH3B2, URB1, SLC45A4, PLEC, MACROD1, SERPINA1, ECI1, RBBP8NL, GRAMD1A, TBX2, TPCN1,
DRC10, ADAMTSL5, DLC1, ZC2HC1C, ACYP1, SULT1A1, SKA1, ATP6V0A4, FUT1, STC2, SPIRE2, CYP1B1, NAB2, KPNA7, RPS6KA2, SUCLA2, CDS1, SLC25A42, RAB26, S100A10, RCOR3, BRI3BP, CCDC174, DOK7, INPP4B,
TJP1, ANKRD28, IQANK1, SACK1H, TCIRG1, RGS10, KLC1, TTC6, FOXA1, FNIP2, KRT8, CRKL, ZNF44, HSH2D, CASP7, IQCK, TP53I3, HUS1, MEF2A, WWP1, KEAP1, PCYT1A, GCLM, MBD6, CIB3,
TMEM9, SMAD3, LATS1, GUCA2B, ZBTB38, HK1, VWA2, ZNF669, JUND, ECH1, RASEF, CSK, ARFGEF2, TUBA1A, NDUFS6, SLC9A8, NBN, CUEDC1, TUBB2B, SLC29A1, ZNF3, PERP, FHDC1, ESRRA, FBXO34,
PLA2G10, ENTPD5, BBOF1, PKD2L2, CLN8, SLC11A2, SLC25A6, P2RX7, TP53INP1, SACK1A, PCTP, FOXS1, SIRT5, SLC25A19, NCOA1, IKBKG, BCL3, MTRNR2L2, LRATD2, GPSM1, SPPL2A, PNKD, TIPARP, C1QTNF9, SYT12,
CFAP206, DUS1L, ZNG1E, IL17RB, CHDH, CERS6, IBTK, LRRC58, COLEC12, RMND5A, RIOK3, ZNG1C, SETD2, MGP, SLC19A2, EPS8, HOMER2, LSMEM1, TP53I11, SPTBN4, BLVRB, KCTD11, UCKL1, ZNG1F, RALGPS2,
RNF144A, IGSF3, DYNLT4, CD55, NQO1, MTRNR2L8, SSH3, ACIN1, LY6E, ZNF552, ZGPAT, ARFRP1, COMT, PUM2, CNOT2, EFCAB10, DECR1, BCAR3, ZNF165, CAST, ZNF823, PITPNM1, GADD45G, EHD4, MB,
ERMP1, PLA2G6, ADAP1, SKIL, NIPSNAP2, LYRM1, TBXA2R, TFAP2C, GSN, TPBG, ARRB1, ZNG1A, RIMS1, UPF1, TATDN1, NDUFB9, TBCA, FOXK1, SCAP, NCOA4, TLE1, CAPN9, ATP5MC3, IQSEC1, RXRA,
CORO2A, VWA3B, ESRP1, RETREG1, PRR15L, PDCD6IP, COX5A, LONRF2, NANP, BCAM, SEC14L5, ZFYVE28, PARL, CFAP99, CRIP2, SCGB1D2, C5AR2, SLC26A1, SLC9A2, YPEL2, CSRP1, MYORG, CHI3L2, SEMA4B, TBC1D3L,
TBC1D3I, TBC1D3H, TBC1D3G, TBC1D3D, DSN1, DZIP3, CIP2A, DCLK1, SYNE3, ADARB1, TBC1D3K, TBC1D3, ZNG1B, TJP2, TNFRSF12A, TET3, AIFM2, PTMA, IFRD1, NNT, CAPN2, BCL9L, CACFD1, AMOTL2, GSE1,
CLDN24, GPD1L, CCNP, TES, MSANTD4, NFKBIA, CDH1, CYP4F3, CLASP2, ARID5B, PLGRKT, ZNF217, TBC1D3F, HPN, SYNJ2BP-COX16, SYNJ2BP, KLK6, TOB1, PATJ, ZNF799, TTC3, PIGP, ME3, CYP1A1, SMARCA2,
DNAJC1, STX18, UPF3A, TBC1D3E, MVB12B, MLXIP, NOXA1, ISG20, DDX5, RNFT1, SLC2A10, RBM15, GNAQ, ACBD5, COMTD1, SYBU, ZBTB43, ALDOA, LPCAT3, CCL15, S100A16, NAIP, HUWE1, VEPH1, TAX1BP3,
EMC6, LYPD6B, ACACA, SNX10, HR, LOXL1, POU5F1, ZNF529, IDH1, FXYD3, CASKIN2, KRT80, SLC17A9, FAM110A, KRT73, SLC33A2, NADK, KMT5A, SPECC1, SH2D3C, GAS6, KIAA1217, TMIE, ALS2CL, TSNARE1,
TBC1D3C, VAMP5, TRIM37, AZIN1, CAPN8, CYP51A1, LPIN1, SLC25A5, MLPH, GPRC5C, FGFBP2, PMPCB, DLG3, CLUH, MCF2L, TUBD1, RPS6KB1, CDC42SE1, FLNA, TRMT2A, RANBP1, FAHD2A, RIN2, PRELID3B, VSIG2,
SPRY2, FEM1B, FOXP1, IL11RA, ROM1, EML3, RGS16, SYNDIG1, CFAP45, PCYOX1, ARSG, GBE1, SULT1A2, ESR1, NUDT3, RGS9, ARPC1B, CCDC125, C9orf85, ABHD17B, ZBTB5, GOT1, C9orf152, PROM2, LPAR1,
CYP3A43, ZNRF1, WNT16, GRK2, BORCS5, LOC101928841, SEMA3B, TCAF1, RPSA2, DENND2D, PSKH1, FAM110C, ABCG2, DTNB, CABLES2, TBC1D3B, MTFR1L, RBKS, BABAM2, TANK, MTERF2, SLC41A2, SLC20A1, ICMT, DUSP9,
TPD52, TDRD5, TRAPPC10, SEC11A, S100A2, GRHL1, CRIP1, NR2C1, SULF1, GRB7, TNS1, CDC42BPG, PRDX6, HDAC7, SMAGP, ISCA1, RBBP5, ID1, PDK4, NAT8, KATNA1, MXD3, TARS1, MYO18A, CD59,
RNF208, SGK1, TOMM70, LNP1, PTP4A2, ECSIT, TXNDC11, SHLD2, GLUD1, ADIRF, SLC7A2, WBP4, ELF1, GUCA2A, SYNE2, GPRC5A, SH3BGR, PRUNE1, MINDY1, LCA5L, RAPGEF2, NHLRC1, ATP10D, UFSP1, MGST2,
ERG, CYTH1, USP53, MIEN1, CRPPA, IRF2BPL, RAB17, SHPK, CTNS, ADCK2, UNC13D, FCHO2, SLC10A3, RASAL1, DDAH2, CA2, NBPF1, SLITRK4, ZNF433, SLC35C1, SSNA1, MYO10, ANAPC2, SMARCD2, RANBP17,
PIP5KL1, TMEM161B, ENO1, SRD5A3, ERCC6L2, C14orf132, PKM, IL13RA1, TMEM186, PMM2, NSUN5, MIEF2, LARP1, PCYT2, CLDN9, ATP11A, DGKE, DUSP16, SEC24B, E2F3, P2RY2, USP37, HPCAL1, CNOT9, LIMCH1,
REXO4, SULF2, SEC62, FZD5, ITFG2, GPR108, PTGFRN, CKMT1A, KREMEN1, ANXA3, GCH1, BOLA3, KGD4, ZHX1-C8orf76, ZHX1, ADGRD1, GTPBP8, CACNA1H, FLYWCH1, ST3GAL4, HIGD1A, ACADVL, PLOD2, PLPP2, DHRS3,
CLIP1, PDGFB, ANXA11, RAPGEF5, PARP9, DTX3L, NIBAN2, GREB1L, MAP3K8, FXR1, TOP1MT, ZNF804B, ANXA6, CHST15, INSR, CDH18, SERPINB9, RNF19A, ROBO3, POLR3E, PKP2, HLA-C, CACNG4, RALA, LMCD1,
SMIM20, SGO1, TRAK1, RGPD5, KCTD3, MRPS28, DCLRE1B, AP4B1, STX16, BHLHE40, TMPRSS11F, PYM1, PLAC1, MTUS1, UGT1A6, PLA2G15, GSTO1, NR0B2, BFSP1, OVOL1, SPMIP10, BCR, HOMEZ, ACP6, RAB11A,
TFF3, CKMT1B, ACAT1, RGPD6, BCAS4, CYP4F11, PROB1, GATA2, CCNT2, PGAM1, DNAAF2, MTDH, SLC25A13, IVNS1ABP, KRT13, ARSD, ABHD12, PLXNB2, F13A1, NOP16, HIGD2A, GPT, SHANK2, RPL13A, TEF,
OSBPL1A, C1orf56, RTKN, DSP, NAAA, MACROH2A1, VCPIP1, ERLN, NIM1K, NIPAL1, MYL12B, CNGA1, RFC5, BTBD19, SLC38A1, TST, NEURL2, CTSA, ARHGAP10, GPATCH8, ZNF576, KIF26A, IRGQ, MAST2, ZNF775,
SIVA1, MAP2K7, EPAS1, EMC4, CYP4V2, BLTP3B, UGT2B15, MGAT1, C17orf67, NCCRP1, H3-3A, FRMD5, GLDN, SPTLC2, SERPINB1, RILP, ZNF629, SYT8, SREBF1, USP32, ENTPD8, SLC46A2, ZNF746, EPHA1, NINJ1,
CDC50B, TLN2, PSMD6, PPM1H, CDC14B, GATAD2A, FSTL3, TCF7L1, PHLDA2, TRIM31, MLST8, ABLIM1, ABHD2, ZFP36L1, RERG, RBM47, TBC1D1, PCM1, APBB1IP, BSPRY, OPLAH, STN1, SHOC2, FGD4, BBIP1,
DNAJA4, C19orf33, RIPOR1, EML1, DUSP10, SLC27A2, TPRA1, RASA3, HNRNPH2, ZNF443, SNAPC5, MED26, CASP9, SHTN1, GPRIN2, PHF5A, C8orf76, BRWD1, ACO2, DNAJA2, NRSN2, SLC7A8, SELENOP, SH2B3, CREG2,
ACVR1C, TRIM47, CD9, C2CD2, NECAB3, FAM3C, EEF1A1, TOM1L1, POLDIP3, ITPRIP, ZNF436, CST5, PRICKLE3, HIKESHI, FRY, TACO1, GIPR, NTMT1, NR2C2, ARHGEF5, ZG16B, DHRS4, TAPBPL, SYDE2, SLC45A1,
PKP4, MYOF, MOGAT3, E4F1, USPL1, SOX13, HMGB1, PARP4, BPIFB1, ATXN7, PCNA, CDS2, WNT5B, FASTKD1, PMVK, PCBD2, GDPGP1, CIB1, PKIB, CLCF1, PGLYRP2, WNT1, PAM16, GSTA4, SLC44A2,
ELF3, IST1, IQGAP2, TTI1, RPRD1B, CADPS2, GPR160, MATN2, HACL2, PCDH1, KDM2A, B4GALNT2, TMEM150A, TCTN2, PRKAG2, ST3GAL1, SET, KAT6B, GPSM2, SPSB3, ZFPM1, LOC100129484, MTA3, MTHFR, GABPB1,
CLCN6, TOLLIP, TLCD1, CCDC138, MAPK8, KYAT1, FBH1, ANKRD16, ABAT, UPRT, RMDN2, MEST, FHL1, ACSS3, AP5B1, MALL, ZC3HAV1, PRKCZ, NFKBIZ, CYB561, PLAAT3, SNAI1, ATP2B1, TFF2, MICAL1,
DOP1B, SPATA2, VTN, KCNA2, SRI, SKIC2, NELFE, RTBDN, TMSB4X, TRIM45, SFT2D3, DHRS7B, AFF4, NCOA2, CAPS2, CCDC146, BICDL2, RPS6KB2, DKK1, OGFRL1, ARL2BP, SLC34A3, MACIR, GNA13, CCDC120,
GCN1, EP400, PUS10, PEX13, NXPH4, ATP8B2, DUSP13B, GPCPD1, MNT, PLEKHG6, MRPL48, E2F2, NFE2L2, PARP2, IFIH1, GCA, PDPR, ZNF385B, TJP3, PGCKA1, ZNF366, LOC102723996, ICOSLG, GZF1, FRA10AC1,
MRPS33, CORO6, FOXO6, ABHD17C, MPHOSPH10, MCEE, LPAR2, CHKA, VASN, RHOU, MATK, CAND1, ZNF219, RNF128, UTP3, NUCB2, CASD1, BASP1, LY6D, ARID4A, ARHGEF39, ATP5F1E, PLK2, TIMMDC1, EPM2A,
STS, SLC4A7, SHCBP1L, HERC5, PSCA, POGLUT3, OLFML2A, ZDHHC23, SLC19A1, SSTR2, ZNF114, CRACR2B, CD46, TBC1D22A, FANCD2, SYF2, CCDC68, DTNA, FAM3B, DDX39A, UPK3A, PFN1, UGDH, TECPR1, INTS5,
COA8, BAG5, DCAF10, SYK, PEX2, PRUNE2, MAPK3, RBM18, MRRF, XKR8, SLC52A2, FBXL6, FOXO1, LYSMD4, ARPP19, ADAR, SPAG17, PRRC1, UNC5A, MED9, TMPRSS6, HYLS1, WSB2, FAHD2B, PPIP5K2,
LSM14A, GIN1, SLC37A1, PRKCH, HEBP2, CAPZA2, PABPC4L, CCDC59, AGO2, ZNF527, ARL4A, SUCLG1, DCK, CLUL1, KLRF2, FAM227B, DTWD1, MLF2, TBC1D30, SLIRP, ALKBH1, MID1, SLC38A11, DNAJC11, NEK2

Factor: NRIP1 (nuclear receptor interacting protein 1)
